# PANTR1 (POU3F3 adjacent non-coding transcript 1)

Organism: Homo sapiens
Source: LncTarD

Positively regulated targets (8):
- CCND1 (cyclin D1): Colorectal cancer, cell proliferation(+); PMID 26510906
- CDKN2C (cyclin dependent kinase inhibitor 2C): Colorectal cancer, cell proliferation(+); PMID 26510906
- RB1 (RB transcriptional corepressor 1): Colorectal cancer, cell proliferation(+); PMID 26510906
- PROM1 (prominin 1): Chronic myeloid leukemia, chemoresistance(+); PMID 32319374
- CDK4 (cyclin dependent kinase 4): Colorectal cancer, cell proliferation(+); PMID 26510906
- CD44 (CD44 molecule (IN blood group)): Chronic myeloid leukemia, chemoresistance(+); PMID 32319374
- ROCK1 (Rho associated coiled-coil containing protein kinase 1): Prostate cancer, cell proliferation(+); PMID 30474879
- MDR: Chronic myeloid leukemia, chemoresistance(+); PMID 32319374

Negatively regulated targets (1):
- POU3F3 (POU class 3 homeobox 3): Esophagus squamous cell carcinoma, DNA methylation, cancer progression(+); PMID 24631494

Targets, other relation (1):
- EZH2 (enhancer of zeste 2 polycomb repressive complex 2 subunit): Esophagus squamous cell carcinoma, interact with protein, cancer progression(+); PMID 24631494
